fluvastatin
Homo sapiens, DSigDB

Evidence: text mining of abstracts

Genes named with it (14):
- HLP (hyperkeratosis lenticularis perstans): PMID 23776402, 20664903, 21820929, 21697463, 21844990, 21115572
- TNF (tumor necrosis factor): PMID 24417081, 21862649, 21047568, 24604047, 23933625, 23933625
- CYP2C8 (cytochrome P450 family 2 subfamily C member 8): PMID 22594566, 22847201, 20814155, 20814155, 24024895, 24431079
- CYGB (cytoglobin): PMID 22594566, 21910053, 20178046, 21697463, 23751277, 22452877
- GYPE (glycophorin E (MNS blood group)): PMID 21460414, 24878976, 20587623, 20587623, 24582769
- VEGFA (vascular endothelial growth factor A): PMID 21862649, 21862649, 24042838, 21309808, 23283573, 23176365
- ATP8A2 (ATPase phospholipid transporting 8A2): PMID 22222818, 21624221, 21127387, 24260365, 23159926
- NFKBIL1 (NFKB inhibitor like 1): PMID 22041697, 22941809, 23812637, 23812637, 23751277, 22538052
- GLI2 (GLI family zinc finger 2): PMID 24417081, 22222818, 21316345, 23159926, 24582769
- CASP3 (caspase 3): PMID 23212095, 23449454, 24846270, 24209962, 19728082
- IL6 (interleukin 6): PMID 21511816, 21511816, 21460414, 20500832, 21047568, 20158569
- ABCC3 (ATP binding cassette subfamily C member 3): PMID 21460414, 24909372, 24909372, 21447733, 23812637, 20587623
- ALB (albumin): PMID 21699452, 21673461, 22641573, 23485078, 23613095
- CDT1 (chromatin licensing and DNA replication factor 1): PMID 23776402, 23776402, 21351272, 21351272, 21447733, 21820929
